GO term: Peyer's patch morphogenesis
Species: Homo sapiens
Database: Gene Ontology annotations
Description: The process in which a Peyer's patch is generated and organized. Peyer's patches are typically found as nodules associated with gut epithelium with distinct internal structures including B- and T-zones for the activation of lymphocytes.
Identifier: GO:0061146
Parent terms: is a tissue morphogenesis; part of Peyer's patch development
Aspect: biological process
Evidence codes: IEA electronic annotation; ISS sequence or structural similarity

Genes annotated directly (2):
- ARTN (artemin): involved in, IEA
- RET (ret proto-oncogene): involved in, ISS; IEA
